Gene list: alpl
Species: Homo sapiens
Database: Harmonizome dataset GeneRIF Biological Term Annotations
Description: alkaline phosphatase, liver/bone/kidney. There are at least four distinct but related alkaline phosphatases: intestinal, placental, placental-like, and liver/bone/kidney (tissue non-specific). The first three are located together on chromosome 2, while the tissue non-specific form is located on chromosome 1. The product of this gene is a membrane bound glycosylated enzyme that is not expressed in any particular tissue and is, therefore, referred to as the tissue-nonspecific form of the enzyme. The exact physiological function of the alkaline phosphatases is not known. A proposed function of this form of the enzyme is matrix mineralization; however, mice that lack a functional form of this enzyme show normal skeletal development. This enzyme has been linked directly to hypophosphatasia, a disorder that is characterized by hypercalcemia and includes skeletal defects. The character of this disorder can vary, however, depending on the specific mutation since this determines age of onset and severity of symptoms. Alternatively spliced transcript variants have been described. [provided by RefSeq, Apr 2010] (NCBI Entrez Gene Database, 249)
Set type: biological term
Association: gene-biological term associations from literature-supported statements describing functions of genes
Measurement: association by literature curation

Genes (2):
- ALPL (alkaline phosphatase, biomineralization associated)
- ANKH (ANKH inorganic pyrophosphate transport regulator)
